Organism: Homo sapiens
Source: Enrichr library Rummagene signatures
Set type: gene sets mined from supplementary tables of open-access papers
Resource: https://rummagene.com/

Labelled down (18):
CRH, CRHBP, FGF13, FRZB, GABRA5, MMD, NETO2, NMU, NPTX2, NPY, PENK, PPEF1, PPP4R4, RASGRF1, SST, SSTR1, TAC1, VIP

Set: PMC7059712-40478 2020 907 MOESM4 ESM.xlsx-A F M 30 65 Vs 30 down-F30 65 Vs F30 Down
Study: PMC7059712
